GSTA5 (Homo sapiens): relations recorded in curated interaction databases

GSTA5 interacts with ANKRD52 (BioGRID) [PMID 33961781]; EIF3F (BioGRID) [PMID 33961781]; EIF3M (BioGRID) [PMID 33961781]; GSTA1 (BioGRID) [PMID 33961781]; GSTA2 (IntAct/BioGRID) [PMID 26186194, 28514442, 32296183, 33961781]; GSTA4 (BioGRID) [PMID 33961781]; KRAS (BioGRID) [PMID 30639242]; MAPT (IntAct) [PMID 35063084]; TEX9 (IntAct/BioGRID) [PMID 32296183].